Organism: Saccharomyces cerevisiae S288C
Source: Alliance of Genome Resources disease annotations
Evidence codes: IEA electronic annotation

Associated genes (5):
- HEM14 (oxygen-dependent protoporphyrinogen oxidase): implicated via orthology, IEA based on Ppox (Dme)
- HEM3 (hydroxymethylbilane synthase): implicated via orthology, IEA based on HMBS (Hsa)
- GLC3 (1,4-alpha-glucan branching enzyme): implicated via orthology, IEA based on Agbe (Dme)
- HEM12 (uroporphyrinogen decarboxylase HEM12): marker via orthology, IEA based on Urod (Rno) | implicated via orthology, IEA based on Urod (Dme)
- HEM1 (5-aminolevulinate synthase): marker via orthology, IEA based on Alas1 (Rno)

Further genes annotated to more specific terms (7):
- ADP1 (putative ATP-dependent permease ADP1)
- HEM13 (coproporphyrinogen oxidase)
- HEM15 (ferrochelatase HEM15)
- HEM2 (porphobilinogen synthase HEM2)
- HEM4 (uroporphyrinogen-III synthase HEM4)
- MCX1 (Mcx1p)
- ZWF1 (glucose-6-phosphate dehydrogenase)

Disease: porphyria
An inherited metabolic disorder that involves certain enzymes in the heme bio-synthetic pathway resulting in the overproduction and accumulation of the porphyrins.
Identifier: DOID:13268
Synonyms: disorder of porphyrin and hem metabolism; disorder of porphyrin metabolism; hematoporphyria; porphyrias; porphyrin disorder; porphyrin disorders
Parent terms: is a inherited metabolic disorder
Child terms with annotated genes: cutaneous porphyria (3); acute porphyria (11); Hepatic Porphyrias (10)
